Relations of Homo sapiens TMEM167B in curated interaction databases, through Pathway Commons

TMEM167B interacts with ACKR2 (IntAct/BioGRID) [PMID 32296183]; AGPAT3 (IntAct/BioGRID) [PMID 32296183]; APOB (BioGRID) [PMID 33961781]; APOL3 (IntAct/BioGRID) [PMID 32296183]; AQP10 (IntAct/BioGRID) [PMID 32296183]; AQP6 (IntAct/BioGRID) [PMID 32296183]; ARMC9 (BioGRID) [PMID 33961781]; ASPH (IntAct/BioGRID) [PMID 32296183]; C14orf180 (IntAct/BioGRID) [PMID 32296183]; CD300C (IntAct/BioGRID) [PMID 32296183]; CD47 (IntAct/BioGRID) [PMID 32296183]; CTXN3 (IntAct/BioGRID) [PMID 32296183]; EBP (IntAct/BioGRID) [PMID 32296183]; ELAVL1 (BioGRID) [PMID 19322201]; FXYD6 (BioGRID) [PMID 32296183]; GLS (BioGRID) [PMID 33961781]; HSD17B11 (IntAct/BioGRID) [PMID 32296183]; HSD17B13 (IntAct/BioGRID) [PMID 32296183]; LETMD1 (IntAct/BioGRID) [PMID 32296183]; LSS (IntAct/BioGRID) [PMID 32296183]; MFSD14B (IntAct/BioGRID) [PMID 32296183]; MGST2 (IntAct/BioGRID) [PMID 32296183]; PLLP (IntAct/BioGRID) [PMID 32296183]; REEP4 (IntAct/BioGRID) [PMID 32296183]; REEP5 (BioGRID) [PMID 33961781].
TMEM167B interacts with REEP6 (BioGRID) [PMID 33961781]; SACM1L (IntAct/BioGRID) [PMID 32296183]; SEC22B (IntAct/BioGRID) [PMID 32296183]; SERINC2 (BioGRID) [PMID 32296183]; SLC34A3 (IntAct/BioGRID) [PMID 32296183]; SMPD2 (IntAct/BioGRID) [PMID 32296183]; STX12 (IntAct/BioGRID) [PMID 32296183]; STX1B (IntAct/BioGRID) [PMID 32296183]; TAS2R19 (IntAct/BioGRID) [PMID 32296183]; TM4SF19 (IntAct/BioGRID) [PMID 32296183]; TMEM100 (IntAct/BioGRID) [PMID 32296183]; TMEM107 (IntAct/BioGRID) [PMID 32296183]; UNC50 (IntAct/BioGRID) [PMID 32296183]; ZDHHC21 (IntAct/BioGRID) [PMID 32296183].